Organism: Mus musculus
Source: miEAA, miRWalk Organs mature

microRNAs (4):
- mmu-miR-132-3p
- mmu-miR-132-5p
- mmu-miR-219a-5p
- mmu-miR-7b-5p

microRNA set: Suprachiasmatic Nucleus
